Organism: Caenorhabditis elegans
Source: WormEnrichr library Phenotypes WormBase 2018
Set type: genes associated with a phenotype

Genes (12):
- mom-5 (Protein mom-5)
- cwn-2 (Protein Wnt-2)
- rac-2 (Ras-related protein rac-2)
- rac-3 (pseudo)
- unc-39 (Homeobox protein unc-39)
- cfz-2 (Frizzled-2)
- ced-10 (Ras-related protein ced-10)
- unc-73 (CRAL-TRIO domain-containing protein;DH domain-containing protein;Rho guanine nucleotide exchange factor 26;Triple functional domain protein)
- cam-1 (Tyrosine-protein kinase receptor cam-1)
- sdn-1 (Syndecan;putative syndecan)
- vab-8 (Kinesin-like protein vab-8)
- ceh-10 (Homeobox protein ceh-10)

Gene list: CAN cell migration variant WBPhenotype:0000232
